# ascospore wall assembly

Organism: Saccharomyces cerevisiae S288C
Source: Gene Ontology annotations
Aspect: biological process
Evidence codes: IBA biological aspect of ancestor; IDA direct assay; IEA electronic annotation; IGI genetic interaction; IMP mutant phenotype; IPI physical interaction; NAS non-traceable author statement

The aggregation, arrangement and bonding together of a set of components to form an ascospore wall. During sporulation in Ascomycota, each ascospore nucleus becomes surrounded by a specialized spore wall, formed by deposition of spore wall components in the lumenal space between the outer and inner leaflets of the prospore membrane. An example of this process is found in Saccharomyces cerevisiae.

Genes annotated directly (51):
- CHS5 (Chs5p): involved in, IMP PMID:9111317
- MUM3 (Mum3p): involved in, IMP PMID:15590821
- RRT12 (Rrt12p): involved in, IMP PMID:19779569
- YVH1 (tyrosine protein phosphatase YVH1): involved in, IGI with IME1 PMID:10464190; IGI with MCK1 PMID:10464190; IMP PMID:10464190
- DIT1 (Dit1p): involved in, IDA PMID:8183942; IMP PMID:8183942
- LDO16 (Ldo16p): involved in, IMP PMID:19779569
- CHS3 (chitin synthase CHS3): involved in, IMP PMID:1293886
- SPO75 (Spo75p): involved in, IMP PMID:15590821
- AMA1 (Ama1p): involved in, IMP PMID:15590821
- CRR1 (putative glycosylase): involved in, IMP PMID:15470107
- OSW1 (Osw1p): involved in, IMP PMID:15590821
- SPS1 (putative serine/threonine protein kinase SPS1): involved in, IMP PMID:15755916
- GSC2 (1,3-beta-glucan synthase GSC2): involved in, IGI with SMK1 PMID:16116083; IMP PMID:16116083; NAS PMID:17158736
- OSW7 (Osw7p): involved in, IGI with SHE10 PMID:23966878
- RPS9A (40S ribosomal protein uS4 RPS9A): involved in, IMP PMID:39817510
- SHE10 (She10p): involved in, IGI with OSW7 PMID:23966878
- ARP2 (actin-related protein 2): involved in, IMP PMID:17118118
- DIT2 (putative cytochrome P450): involved in, IDA PMID:8183942; IMP PMID:8183942
- SMK1 (mitogen-activated protein kinase SMK1): acts upstream of or within, IGI with GSC2 PMID:16116083; IMP PMID:16116083; IMP PMID:7958885
- SPO73 (Spo73p): involved in, IMP PMID:15590821
- FKS3 (putative 1,3-beta-D-glucan synthase): involved in, IMP PMID:17158736; NAS PMID:17158736
- PFS1 (Pfs1p): involved in, IMP PMID:11553705
- OSW2 (Osw2p): involved in, IMP PMID:15590821
- LDS1 (Lds1p): involved in, IGI with DTR1 PMID:23966878; IBA
- ADY3 (Ady3p): involved in, IMP PMID:11973299
- SSP2 (Ssp2p): involved in, IMP PMID:12073037
- QDR1 (multidrug transporter): involved in, IGI with QDR3 PMID:23966878; IGI with DTR1 PMID:23966878
- TEP1 (putative phosphatidylinositol-3,4,5-trisphosphate 3-phosphatase): involved in, IMP PMID:11070083
- GIP1 (protein phosphatase regulator GIP1): involved in, IMP PMID:11724821
- GAS4 (1,3-beta-glucanosyltransferase): involved in, IGI with GAS1 PMID:17189486; IMP PMID:17189486
- SSP1 (Ssp1p): involved in, IMP PMID:11742972
- CDA1 (chitin deacetylase CDA1): involved in, IGI with CDA2 PMID:10544249; IMP PMID:10544249; IGI with CDA2 PMID:8940152; IBA; 1 more
- RRT8 (Rrt8p): involved in, IMP PMID:23966878; IBA
- IRC18 (Irc18p): involved in, IGI with LOH1 PMID:23966878
- SPO77 (Spo77p): involved in, IMP PMID:15590821
- SPS22 (Sps22p): involved in, IMP PMID:15590821; IBA
- GAS2 (1,3-beta-glucanosyltransferase): involved in, IGI with GAS1 PMID:17189486; IMP PMID:17189486
- ACT1 (actin): involved in, IDA PMID:17118118
- SWM1 (Swm1p): involved in, IMP PMID:10022899
- SPS2 (Sps2p): involved in, IMP PMID:15590821; IBA
- LDS2 (Lds2p): involved in, IGI with DTR1 PMID:23966878; IBA
- SPS100 (Sps100p): involved in, IMP PMID:3280971
- END3 (End3p): involved in, IMP PMID:15944351
- DTR1 (Dtr1p): involved in, IMP PMID:12455697
- VPS54 (Vps54p): involved in, IMP PMID:17645731
- LOH1 (Loh1p): involved in, IGI with IRC18 PMID:23966878
- QDR3 (Qdr3p): involved in, IGI with DTR1 PMID:23966878; IGI with QDR1 PMID:23966878
- FKS1 (1,3-beta-D-glucan synthase): involved in, NAS PMID:17158736
- CDA2 (chitin deacetylase CDA2): involved in, IGI with CDA1 PMID:10544249; IMP PMID:10544249; IGI with CDA1 PMID:8940152; IBA; 1 more
- DON1 (Don1p): involved in, IPI with ADY3 PMID:11973299
- RHO1 (Rho family GTPase RHO1): involved in, NAS PMID:17158736

Complexes and other annotated entities (3):
- 1,3-beta-D-glucan synthase complex, FKS1-RHO1 variant: involved in, NAS PMID:17158736
- 1,3-beta-D-glucan synthase complex, FKS2-RHO1 variant: involved in, NAS PMID:17158736
- 1,3-beta-D-glucan synthase complex, FKS3-RHO1 variant: involved in, NAS PMID:17158736

Identifier: GO:0030476
Parent terms: is a developmental process involved in reproduction; is a spore wall assembly; is a fungal-type cell wall assembly; is a meiotic cell cycle process; part of ascospore wall biogenesis
